interfering
Homo sapiens, Harmonizome dataset GeneRIF Biological Term Annotations

Set type: biological term
Association: gene-biological term associations from literature-supported statements describing functions of genes
Measurement: association by literature curation

Genes (441):
BCL2L1, HNRNPU, VWF, GPIHBP1, SMAD7, DSG2, RHOA, NLRP7, CYP19A1, NR5A1, RASSF1, STAT3, PNPLA3, HSPB2, RELA, IKBKG, TRIB3, CLSPN, CTLA4, CLU, CCNK, NUCLEOLIN, ATXN3, MYOCD, NR1H4,
CAPN2, BCL2L11, ACKR3, IFITM1, BRAF, TLR4, MAFG, FGF3, ICAM1, PDLIM2, NFE2L2, TRAF6, TARDBP, TP53, ZNF512B, NONO, FOS, CCNB1, PHOX2B, CXCR4, CKAP4, PLCD1, BSG, PF4, ZBTB17,
HEY2, CDK9, RFC1, TGFB1, APEX1, SLC40A1, USP2, SRF, KAT5, INPPL1, IRF3, MYCN, NOTCH2, MIR29B1, MAP2K2, IL13, RNF20, IFITM3, AKT1, IL23R, PUS1, PROKR2, CXCL8, IFNG, ATM,
FOXO1, SLC16A2, DDX11, TLR9, VIP, VEGFA, NUP214, TEAD1, PARP1, EGLN3, PFN1, CUL5, AGTR1, ENG, AATF, HNRNPK, SLC7A11, BCL2, NPM1, PPARA, LRRK2, IKZF1, BNIP3, NR1I3, IFITM2,
HNRNPA1, RBM8A, FBXW7, FADD, GADD45A, EGR1, LEF1, PAX3, MARCHF2, GNAI1, AGO2, IGF1R, PDCD6, TGM2, CHEK1, NR1H3, SPP1, EGFR, BIRC5, CDC42, PTGS2, RAD51, APP, IL27, MECOM,
CFD, IGFBP3, RPS2, ZCRB1, GJB2, S100A8, NGF, ATP7B, SNAI1, HNF1B, IER3, GH1, SF3B2, CLEC7A, SIRT1, TLR2, ITGAV, MAPK14, PLK1, DDX39B, ACHE, HTR1A, FCER1A, TCEA1, EGLN1,
FLOT1, IRS1, MYC, CCN3, PTN, ST8SIA1, CLDN1, CTNNB1, SKI, HDAC2, TNFSF13B, PRKDC, SQSTM1, PSEN1, FOXA1, HNRNPA2B1, MAGEA11, IL6, NTRK2, ID1, MAGOH, HTT, CD274, IFNB1, PRNP,
ETV6, UGT2B7, CAV1, STAT6, CHAF1A, TRAP1, HGF, SDC4, CAPN1, NEDD1, HTATSF1, MAPK9, MAP2K1, HMOX1, MBNL1, ATXN2, RAF1, GATA1, GADD45G, PPP1CC, CCNA2, TLR3, NSD1, SOCS3, ISG15,
F8, GNRH1, IL1B, THBS1, VCP, ITGB3, ERCC1, MIR34A, TFF1, FHOD3, PPARG, DNMT1, CCR5, CDH1, TBK1, IL4, NEK2, VDAC1, TNFRSF11A, PCNA, DDX39A, SERPINB5, DHFR, FHL2, XIAP,
CCR6, ALOX5, SLC23A1, ABCB1, HOXA9, DIO1, BIRC2, ORC6, FERMT1, MCL1, LPL, CXCR3, SRC, ATF3, LGR5, FRZB, MAPK8, KCNH1, BAK1, NCOA2, LEP, HMGA2, AGTRAP, MOV10, KCNN2,
SGCE, RIGI, TYRO3, HDAC1, IRF1, E4F1, TP73, HMGA1, SKP2, SRA1, GPX3, NTRK1, AREG, PLAU, LASP1, JUN, RET, PTK2, CDCA8, HMGB2, ITGB1, SLC22A2, BCR, L1CAM, TYMS,
PTPRZ1, RRM2, HOXB2, MMP9, CDK1, NOS2, STAT1, RAB27B, BMP7, MYD88, TNFRSF14, CEBPA, MIR211, AR, TFDP1, DPYSL3, GRB14, CCND1, DAB2IP, ITPK1, WRN, BIN1, PEBP1, AHR, NCBP1,
ACSL3, PTPN6, RPL39, TICAM1, PIK3C3, NRP1, FGF2, SMAD4, ARG2, CD209, RPL29, CFLAR, HIF1A, BMAL1, COX5B, SERPINA1, KLF13, TFF3, LILRB3, NUTM1, PTX3, SELENOW, PTBP1, TXN, NR2C2,
MAPK1, RIPK2, TRIM22, CD14, NR1H2, HSPB1, IL18, HOXB4, TYR, CYP11B2, KIF5B, IGFBP7, BAMBI, CASP8AP2, CDX2, CDK2, HGS, PRKAA1, CASP8, CCL2, MDM2, SHC1, MIR221, MAGED1, FAS,
MCOLN1, DYNC1H1, TMSB4X, ALX4, ANGPT1, RSAD2, CCNT1, SRI, RBL2, RGS3, RALBP1, CSNK1A1, CDC7, CDK5, KL, PPARGC1A, MRTFA, HLA-DRA, BAX, VCAM1, C1GALT1, PLAT, CCN2, MET, IL2RA,
LILRB1, NCOA1, ZBTB16, CD44, APOE, MTNR1A, NOTCH1, NEK7, MIEN1, CASP7, CYP3A4, BRD4, PIAS4, TNF, ABCA1, MLXIPL, FGFR3, TDP1, DICER1, SYNCRIP, PDCD1, PAX6, SOX1, XRN2, MAD2L1,
CALR, NEK6, LGALS3, POLB, NFKB1, BRD3, CALHM1, ETS1, CSF2, SP1, ZMAT3, MIR497, IGFBP5, FAM110C, NFATC2, TGFB1I1, VAPA, TERT, APOBEC3G, NOD2, EPHA2, MAPK3, AXL, FOXA2, CEBPD,
CD40, PLVAP, ELAVL1, BZW2, TXNIP, MX1, FBXL14, SOCS1, STAT2, CLMP, CD81, NCOA3, ARNT, VHL, CREBBP, COMT
